Psoriatic Plaque
Homo sapiens, Harmonizome dataset DisGeNET Gene-Disease Associations

Link: https://www.disgenet.org/browser/0/1/0/C0920235
Set type: disease
Association: gene-disease associations curated from genetic association studies
Measurement: genetic association by data aggregation from genome-wide association and other genetic association studies

Genes (11):
- AZGP1 (alpha-2-glycoprotein 1, zinc-binding)
- CD1A (CD1a molecule)
- CDKN2A (cyclin dependent kinase inhibitor 2A)
- CRABP2 (cellular retinoic acid binding protein 2)
- CTSD (cathepsin D)
- CYP2S1 (cytochrome P450 family 2 subfamily S member 1)
- IL17A (interleukin 17A)
- IL6 (interleukin 6)
- RBP2 (retinol binding protein 2)
- S100A7 (S100 calcium binding protein A7)
- TNC (tenascin C)
